Set: RSC4
Organism: Saccharomyces cerevisiae
Source: Enrichr library PPI Hub Proteins
Set type: proteins that physically interact with the named protein or belong to its complex
Resource: http://amp.pharm.mssm.edu/X2K

Genes (144):
HSP42, VIP1, SPT10, RSC8, ORC4, GLC7, HSC82, RSC2, PAC10, NHP6A, TFC4, CCT8, RAF1, SET3, TAF6, HAP2, ORC5, RPD3, ARP8, HTB1, TFC7, MCM4, ACT1, SPT6, GCN5,
TAF5, GAT1, SIN3, JJJ1, RTT106, PSA1, SSA2, CSE4, SSB2, SPC29, RAP1, LDB7, SSA1, TBF1, UTP30, PDS5, IOC3, SGF29, SWR1, TRA1, ALG5, TEF1, TAF3, CDC14, STU2,
IES5, RSC4, NTO1, RVB1, AHC1, RSC6, RLF2, ARP7, HTL1, HIR2, ISW2, TAF1, SSE1, SEC63, MCM6, NCB2, UBP8, ISW1, ARP4, BRF1, YKE2, IOC4, SPT5, TAF11, MCM7,
APJ1, EAF1, TAF9, RPB7, RSC58, DPB4, SEC13, MCD1, EAF3, SWI4, RFM1, RSC1, CDC31, MCM5, RTT102, SWI6, COQ4, MCM3, HTA2, SUM1, IOC2, HTB2, BDF1, HHF1, POB3,
SIR3, SAS3, SPT16, MOT1, ASF1, ABF2, HSP82, HTZ1, SSB1, SSC1, MCM1, HHT1, CHD1, NPL6, SPN1, RSC30, ARP9, NET1, ARF3, SFH1, TFB2, MCM2, RVB2, IES3, YTA7,
RSC9, YDJ1, RSC3, HOS3, BDP1, SPT15, REP1, CCT4, TFB4, ITC1, ORC3, ADA2, INO80, HSP78, TAF10, IRR1, STH1, HHO1, TAF12
